microRNA set: branching involved in mammary gland duct morphogenesis (GO:0060444)
Species: Mus musculus
Database: miEAA, GO Annotations indirect mature

microRNAs (54):
mmu-miR-297c-5p, mmu-miR-466j, mmu-miR-329-3p, mmu-miR-466g, mmu-miR-136-5p, mmu-miR-3057-3p, mmu-miR-92a-3p, mmu-miR-1912-3p, mmu-miR-150-5p, mmu-miR-669m-5p, mmu-miR-568, mmu-miR-297b-5p, mmu-miR-684, mmu-miR-129-5p, mmu-miR-466m-3p, mmu-miR-15a-5p, mmu-miR-466h-5p, mmu-miR-384-5p, mmu-miR-188-3p, mmu-miR-24-3p, mmu-miR-30e-5p, mmu-miR-703, mmu-miR-324-3p, mmu-miR-124-3p, mmu-miR-153-3p,
mmu-miR-466f-3p, mmu-miR-17-5p, mmu-miR-30c-5p, mmu-miR-362-3p, mmu-miR-343, mmu-miR-466n-5p, mmu-miR-363-3p, mmu-miR-5127, mmu-miR-466o-3p, mmu-miR-3108-5p, mmu-miR-532-3p, mmu-miR-181a-5p, mmu-miR-615-5p, mmu-miR-20a-5p, mmu-miR-3473c, mmu-miR-30d-5p, mmu-miR-297a-5p, mmu-miR-137-3p, mmu-miR-664-3p, mmu-miR-712-5p, mmu-miR-466i-3p, mmu-miR-504-5p, mmu-miR-183-5p, mmu-miR-1894-5p, mmu-miR-30a-5p,
mmu-miR-19a-3p, mmu-miR-466m-5p, mmu-miR-340-5p, mmu-miR-30b-5p
